Organism: Drosophila melanogaster
Source: TransmiR v3, ChIP-seq

Level 1: binding at a predicted promoter (145):
- dme-mir-1010
- dme-mir-2498
- dme-mir-4968
- dme-mir-4958
- dme-mir-4971
- dme-mir-9379
- dme-mir-2494
- dme-mir-9388
- dme-mir-4913
- dme-mir-980
- dme-mir-9b
- dme-mir-278
- dme-mir-4962
- dme-mir-988
- dme-mir-4918
- dme-mir-9c
- dme-mir-4980
- dme-mir-100
- dme-mir-2493
- dme-mir-1015
- dme-mir-2491
- dme-mir-375
- dme-mir-999
- dme-mir-4953
- dme-mir-10404
- dme-mir-9377
- dme-mir-9382
- dme-mir-92a
- dme-mir-9371
- dme-mir-4951
- dme-mir-998
- dme-mir-305
- dme-mir-9384
- dme-mir-313
- dme-mir-307a
- dme-mir-13b-2
- dme-mir-986
- dme-mir-283
- dme-mir-306
- dme-mir-125
- dme-mir-1005
- dme-mir-4977
- dme-mir-9380
- dme-mir-79
- dme-mir-4942
- dme-mir-3645
- dme-mir-2492
- dme-mir-4970
- dme-mir-4945
- dme-mir-193
- dme-mir-1016
- dme-mir-4975
- dme-mir-967
- dme-mir-279
- dme-mir-303
- dme-mir-987
- dme-mir-2535b
- dme-mir-2283
- dme-mir-iab-8
- dme-mir-4974
- dme-mir-2497
- dme-mir-1003
- dme-mir-310
- dme-mir-970
- dme-mir-2495
- dme-mir-991
- dme-mir-184
- dme-mir-3644
- dme-mir-966
- dme-mir-4944
- dme-mir-4912
- dme-mir-315
- dme-mir-2279
- dme-mir-4955
- dme-mir-4961
- dme-mir-3641
- dme-mir-308
- dme-mir-92b
- dme-mir-14
- dme-mir-311
- dme-mir-4948
- dme-mir-1012
- dme-mir-263a
- dme-mir-996
- dme-mir-4978
- dme-mir-4969
- dme-mir-1008
- dme-mir-11182
- dme-mir-2501
- dme-mir-995
- dme-mir-9373
- dme-mir-994
- dme-mir-87
- dme-mir-3642
- dme-mir-11
- dme-mir-2500
- dme-mir-4915
- dme-mir-9375
- dme-mir-4943
- dme-mir-312
- dme-mir-9372
- dme-mir-304
- dme-mir-4965
- dme-mir-281-2
- dme-mir-982
- dme-mir-4957
- dme-mir-929
- dme-mir-10
- dme-let-7
- dme-mir-276b
- dme-mir-9370
- dme-mir-4914
- dme-mir-4967
- dme-mir-4981
- dme-bantam
- dme-mir-282
- dme-mir-7
- dme-mir-276a
- dme-mir-4952
- dme-mir-8
- dme-mir-3643
- dme-mir-1013
- dme-mir-318
- dme-mir-12
- dme-mir-2b-1
- dme-mir-4964
- dme-mir-9374
- dme-mir-275
- dme-mir-4946
- dme-mir-4984
- dme-mir-4949
- dme-mir-4983
- dme-mir-965
- dme-mir-281-1
- dme-mir-4940
- dme-mir-2489
- dme-mir-1007
- dme-mir-4956
- dme-mir-4954
- dme-mir-4972
- dme-mir-2496
- dme-mir-1001
- dme-mir-992
- dme-mir-1006
- dme-mir-4960

Transcription factor: Spt3
